# PMC2858157__F7

Organism: Homo sapiens
Source: Harmonizome dataset PFOCR Pathway Figure Associations 2023
Set type: pathway

Reconstruction of Gene Regulatory Modules in Cancer Cell Cycle by Multi-Source Data Integration (Pathway Figure Optical Character Recognition, )

Genes (23):
BRIP1, TCF21, PERP, LCMT2, DTL, TMF1, DNAJB4, CABLES1, ELL, BRCA1, PYHIN1, POLR3E, NPAT, HNF4A, BRAF, PELO, EIF1AD, KIF20A, LATS1, RPS25, BCCIP, SUGT1, DMTF1

Study: PMC2858157
Link: https://pfocr.wikipathways.org/figures/PMC2858157__F7.html
